Organism: Homo sapiens
Source: Harmonizome dataset COSMIC Cell Line Gene Mutation Profiles
Set type: cell line
Association: gene-cell line associations by mutation of gene in cell line
Measurement: gene mutation by data aggregation

Genes (557):
AADACL2, AASDH, AATF, ABCA10, ABCA12, ABCA13, ABCA2, ABCA3, ABCC10, ABHD11, ABI3BP, ACE, ACSM4, ACVR2B, ADAM29, ADAMTS17, ADAMTSL2, ADAMTSL3, ADCY10, ADGRA1, ADGRG6, ADGRL3, AGL, AGXT2, AHNAK2,
AHRR, AKAP12, ALDOB, ALG10B, ALPK2, AMPD1, AMZ1, ANGPT2, ANKRD20A20P, ANKRD31, AP2A1, ARFGEF2, ARHGAP30, ARHGAP31, ARID4A, ARMC3, ARSB, ASS1, ATP6V1B1, B3GALT5, B3GAT3, B4GALT4, BAHCC1, BANP, BAZ2B,
BCAN, BCL2L10, BCLAF1, BDP1, BLNK, BLTP2, BNIPL, BPIFB2, BPTF, BRINP3, C7, CACNA2D1, CACNA2D4, CAD, CAP1, CAPRIN2, CATSPERB, CBLB, CCDC169, CCDC66, CCDC74A, CCR5, CCR8, CCT2, CCZ1,
CD163, CDC42EP1, CDC73, CDH10, CDHR1, CDHR3, CEND1, CES1, CES5A, CFAP74, CFI, CHD2, CIB3, CKAP5, CLASP1, CNPY1, CNTLN, CNTNAP3, COL16A1, COL24A1, COPS8, COQ7, CPT1C, CPT2, CSGALNACT1,
CSPG4, CSPP1, CTBP2, CTNNA3, CTSB, CTSE, CTXN3, CUX1, CYB561, CYP2A7, CYP7A1, CYP7B1, DAGLA, DCD, DDX12P, DENND2A, DENND2B, DGCR2, DHX58, DHX9, DIP2C, DIXDC1, DMBX1, DMXL1, DNAH5,
DNAH6, DNAJA1, DNHD1, DPT, DPY19L2, DSCAM, DSG3, DUSP4, DYNC1I1, DZIP3, ECPAS, EFCAB5, EFHB, EGLN3, EIF5B, EIF6, ELMO3, ENTREP2, EPB41L4A, EPHB6, ERCC6L2, ESCO1, ESPNL, ETV5, FAAH,
FAM117B, FAM135A, FAM149A, FAM153B, FAM187A, FAM25A, FAM43A, FANCE, FARP1, FBN2, FBN3, FBXL7, FBXO15, FCAMR, FCGR3A, FCGR3B, FCMR, FERD3L, FFAR2, FGF23, FLG, FLG2, FLNC, FMN2, FOXD4L1,
FRMD6, FSTL4, FTCD, FUCA1, GABBR1, GAS2L3, GCM2, GCOM1, GDAP1, GDF3, GGA3, GIT1, GJB7, GLT6D1, GOPC, GPR20, GREB1, GTF3C2, GTSE1, GUF1, H2BC17, HCAR1, HCN1, HDGFL3, HEATR5A,
HERC2, HEXIM2, HK3, HLA-A, HMCN1, HNRNPA2B1, HYDIN, IFT172, IGHMBP2, IGHV1OR15-9, IGSF3, IGSF8, IL16, IL17D, INPP5F, INSYN2A, INTS1, INTS11, IRS1, ITPR3, IZUMO4, JPH3, JUP, KCNH6, KCNJ12,
KCNMB2, KCNN1, KCTD5, KIAA1671, KIF2B, KIR2DL4, KIR3DL3, KLC2, KMT2D, KRT33A, KRT73, KRT75, KRT76, KRT78, KRT84, KRTAP10-6, KRTAP10-7, KRTAP5-10, KRTAP5-2, KRTAP5-5, KRTAP6-2, LAMC2, LCAT, LCE1C, LCE2A,
LCE4A, LGR4, LILRA4, LIMK2, LOXL4, LRCH1, LRP1B, LRP2, LRP4, LRRC18, LTBP1, MACF1, MAGI1, MAMDC4, MAML1, MAP3K2, MAP4, MAPT, MAST4, MCM9, MDH2, MED29, MET, METRN, MGAM,
MGAT5B, MIOX, MITD1, MMD, MMP8, MPDZ, MRC2, MROH7, MRPL55, MSLNL, MT3, MTNR1A, MTOR, MUC12, MUC15, MUC17, MUC19, MUC21, MUC4, MUC5AC, MUC5B, MUC6, MYH15, MYL6B, MYOM1,
MYT1L, NAALADL1, NABP1, NADK, NADSYN1, NAMPTP1, NAT1, NAV2, NDRG3, NEB, NEK9, NGEF, NKD2, NKX2-1, NLRP3, NLRP7, NMNAT2, NOL3, NOS1, NOS3, NPHP4, NPL, NRBP1, NRDC, NSD1,
NTMT2, NUP210L, NYNRIN, OBSCN, OFD1, OR10K1, OR11L1, OR2T3, OR2T34, OR2T6, OR2V2, OR4S1, OR52R1, OR5AC2, OR5T1, OR6V1, OR9G1, OTOP3, PAPLN, PAPSS2, PARP14, PCDHA11, PCDHB5, PDZD2, PF4,
PGC, PGK2, PGM1, PHETA1, PI4KA, PIF1, PINX1, PKM, PLCD3, PLEKHD1, PLEKHG1, PLEKHG5, PLEKHO2, PLIN2, PLXDC2, POLN, POLR3A, POLR3B, PPOX, PPP1R9A, PRAG1, PRB4, PRKCH, PRPF6, PRR25,
PSKH2, PSMA7, PSMD4, PURG, PYGB, QRFPR, RAB11FIP3, RABGAP1L, RAD50, RAG1, RAI1, RALGAPA2, RALYL, RANBP3, RAPGEF6, RBM19, RBMS3, RDH10, RELN, RET, RETREG2, RFPL1, RGPD8, RIOX2, RIPK1,
RMDN2, RNASEH1, RNF111, RNF214, RP1L1, RPGRIP1, RPL10A, RPL26L1, RPS27, RPTN, RSPH10B2, RSPH3, RTL1, RTP1, RYR2, S1PR1, SARDH, SART1, SCG3, SCNN1A, SCUBE1, SDHA, SDK1, SEMA4C, SEMA5A,
SEMA6D, SEMA7A, SEPSECS, SERPINA4, SEZ6L2, SI, SIDT2, SIT1, SLC12A3, SLC13A3, SLC22A6, SLC26A1, SLC26A5, SLC34A3, SLC37A1, SLC45A2, SLC4A1AP, SLC6A18, SLC6A5, SLC8A1, SLIT1, SMC1B, SNCAIP, SNX31, SOX17,
SOX7, SPANXD, SPEN, SPG11, SPINK13, SPTAN1, SPTBN5, SRCAP, ST18, STAB1, STK11, STK40, STOX2, SULT1A2, SUSD2, SUSD6, SV2B, SYNJ2, SYT14, SYVN1, TAF6L, TANC2, TARS3, TAS1R3, TAS2R16,
TBC1D3, TENM1, TENM2, TENM4, TENT5A, TFAP2D, TGM6, THSD7A, TLE3, TLK2, TLR4, TLX3, TMCC3, TMEM100, TMEM131, TMEM132D, TMPRSS13, TMTC2, TNC, TNFRSF10C, TNIP3, TNK2, TNXB, TP53, TPGS2,
TPM2, TPO, TPTE, TRAPPC8, TRAPPC9, TRERF1, TRIM54, TRIOBP, TRMT10B, TRPM3, TRPV6, TSPYL6, TTN, UBAP2L, UBE2D1, UBE2Q2, UBE3A, UBQLNL, USH2A, UTP3, UTRN, VCF2, VCX3B, VEGFD, VGLL2,
VLDLR, VPS16, VWA1, WDFY1, WFS1, YY2, ZBBX, ZBTB17, ZC3HAV1, ZCRB1, ZDHHC11, ZDHHC23, ZEB1, ZFHX3, ZFP2, ZFYVE27, ZNF132, ZNF257, ZNF275, ZNF285, ZNF331, ZNF341, ZNF404, ZNF513, ZNF729,
ZNF770, ZNF808, ZNF862, ZNF99, ZP1, ZSCAN2, ZYG11B

Gene list: 201T
cell line derived from -666 (Catalogue of Somatic Mutations In Cancer)
